Organism: Homo sapiens
Source: miEAA, miRWalk GO mature

microRNAs (45):
hsa-miR-182-5p hsa-miR-193b-3p hsa-miR-181b-5p hsa-miR-935 hsa-miR-589-5p hsa-miR-30b-5p hsa-miR-19b-3p hsa-miR-196a-5p hsa-let-7e-5p hsa-miR-20a-5p hsa-miR-301b-3p hsa-miR-299-3p hsa-miR-1270 hsa-miR-124-3p hsa-miR-615-3p hsa-miR-93-5p hsa-miR-620 hsa-miR-100-5p hsa-miR-1296-5p hsa-miR-1227-3p hsa-miR-506-3p hsa-miR-183-5p hsa-miR-30a-5p hsa-let-7b-5p hsa-miR-93-3p
hsa-miR-23b-3p hsa-miR-130b-3p hsa-miR-30c-5p hsa-miR-423-3p hsa-miR-155-5p hsa-miR-125b-5p hsa-miR-522-3p hsa-miR-559 hsa-miR-320a-3p hsa-let-7a-5p hsa-miR-624-3p hsa-miR-331-3p hsa-miR-671-5p hsa-miR-192-5p hsa-miR-7-5p hsa-miR-877-3p hsa-miR-26b-5p hsa-miR-320b hsa-miR-455-3p hsa-miR-98-5p

microRNA set: GO0009060 aerobic respiration
